NCI-H446
Homo sapiens, Harmonizome dataset Klijn et al., Nat. Biotechnol., 2015 Cell Line Gene CNV Profiles

disease: carcinoma; small cell lung cancer (lung primary) (Cell Line Ontology, CLO_0008088)

Set type: cell line
Association: gene-cell line associations by copy number variation of gene across cell lines
Measurement: copy number variation by microarray

High copy number (1643):
LINC00583, NFIB, LY6H, TRHR, LINC01235, ZDHHC21, PCAT1, LRATD2, CCAT1, C1orf74, IRF6, TRAF3IP3, CASC8, HSD11B1, POU5F1B, SMARCA2, KCNV2, MIR1204, PUM3, DOCK8-AS1, ZNG1A, WASHC1, DDX11L5, FAM138C, MIR1302-9,
FOXD4, VLDLR, UNC5D, VLDLR-AS1, MYC, RFX3, DSERG1, DMAC1, GLIS3, SLC1A1, PLPP6, PTPRD, SPATA6L, IL33, TPD52L3, PDCD1LG2, GLDC, PLGRKT, KDM4C, INSL6, RLN1, GLIS3-AS1, CD274, INSL4, RLN2,
NTNG1, UHRF2, CDC37L1, MLANA, AK3, JAK2, RANBP6, MIR4665, HCN1, UGT2B17, PCMTD2, SEPTIN14P20, BRD10, ERMP1, IGSF11, JAK1, RIC1, MIR3118-3, MUC7, HSPG2, OPRPN, DEFB118, MIR3118-1, ANKRD20A12P, MIR3118-2,
CNKSR1, CATSPER4, ZNF593, CABS1, SMR3A, SMR3B, FAM110D, MIR1976, CROCC, RHD, LDLRAD2, RPS6KA1, UBXN11, CELA3B, CEP85, SH3BGRL3, EPHA8, ZBTB40, MACO1, RHCE, HMGN2, SELENON, DHDDS, PDIK1L, CD52,
SYF2, RSRP1, DOCK8, TMEM50A, MAN1C1, SLC30A2, TRIM63, LDLRAP1, EXTL1, LIN28A, LOC646471, MTFR1L, PRDM16, C1QA, TEX46, AUNIP, CRYBG2, LINC00339, MIR3115, LUZP1, CDC42, KDM1A, MIR4419A, HTR1D, ARHGEF10L,
CELA3A, WNT4, PAFAH2, THOP1, PAQR7, DEFB116, PADI6, EPHB2, DEFB115, RCC2, ZNF683, STMN1, SGTA, LRRC47, MIR4251, CEP104, SLC39A3, ACTL8, C1QC, C1QB, PADI4, MIR4684, MFAP2, LINC01141, PITHD1,
ECE1, SMIM1, UBR4, LINC01134, ATP13A2, GALE, LYPLA2, CAPZB, CNR2, RPL11, ELOA-AS1, ELOA, VWA5B1, C1orf174, UBXN10, ESPNP, HMGCL, MIR4253, USP48, MIR3917, PLA2G2C, SLC66A1, DFFB, LOC644083, PADI2,
LOC100506801, ATCAY, DIRAS1, CCDC27, TMPRSS9, MST1P2, RNU1-3, FAM231A, PAX7, CROCCP2, MIR637, DAPK3, NMRK2, ZFR2, HNRNPR, FUCA1, FAM231B, C1orf94, TIMM13, SDHB, AKR7A2, NBPF1, LOC440570, LMNB2, HP1BP3,
PRDM16-DT, CACTIN, IGSF21, MIR4418, HMG20B, EEF2, SNORD37, ID3, MIR1290, E2F2, ACTRT2, MST1L, FAM231C, RNU1-4, GFOD3P, DOT1L, GIPC3, TBXA2R, NECAP2, MDS2, CACTIN-AS1, IFFO2, MYOM3, MAP2K2, PIP5K1C,
PLK5, SRSF10, TMCO4, DAZAP1, RPS15, APC2, AP3D1, IZUMO4, CROCCP3, PCSK4, REEP6, ADAMTSL5, C19orf25, MIR378F, KLHDC7A, GAMT, PNRC2, EIF4G3, MIR1256, EMC1, EFHD2, ZNF436, PLA2G2F, KIF17, RAP1GAP,
ALDH4A1, MIR3675, RNU1-1, LOC400743, TTC34, LOC100506730, MED16, ALPL, ZNF436-AS1, STK11, PADI3, FZR1, EXOSC10, MFSD12, OTUD3, NDUFS7, PIAS4, MUM1, TEKTIP1, MIR4695, MATK, CIRBP, CIRBP-AS1, SH2D5, ZBTB7A,
ATP5F1D, MIDN, LINC01346, MOB3A, CBARP, SPPL2B, PLEKHJ1, MIR1227, NCMAP, SPATA21, NIPAL3, TAS1R2, SRM, MASP2, MEX3D, ZNF554, ARHGEF16, ZNF555, PRDM2, PADI1, SZRD1, ASAP3, LOC284632, LOC100128568, PLA2G2D,
RNF207, ICMT, FAM174C, NBPF3, EFNA2, MBD3, RNF186, SRRM1, MLLT1, UQCR11, MICOS10, MICOS10-NBL1, IL22RA1, R3HDM4, RCAN3AS, FBXO42, LOC100506985, PLA2G2E, ELAVL2, TCF3, MTOR, ANGPTL7, MTOR-AS1, RAX2, MIR3972,
CPLANE2, UBIAD1, MTDH, RCAN3, LSM7, STPG1, TCEA3, ARID3A, CLIC4, DOHH, TUBB4A, CAMK2N1, SBNO2, MUL1, IFNLR1, GRHL3, RANBP3, DENND1C, ZNF556, TP73, RFX2, RNU1-2, ICMT-DT, LOC284661, JSRP1,
AMH, MIR4321, SF3A2, HES3, TLE2, APBA3, TJP3, PEAK3, BTBD2, GADD45B, MKNK2, KISS1R, MRPL54, MRTO4, AKR7A3, AKR7L, PLA2G5, SLC25A23, CRB3, MEGF6, CSNK1G2, LOC100129831, LINGO3, GPX4, KAZN,
CREB3L3, KIAA2013, CDA, ZNF77, FHAD1, GPR153, NBL1, HTR6, TLE6, TMEM51, ZNF57, TARDBP, NPHP4, KLF16, RPL22, FAM43B, CLCN6, RER1, LOC100130071, CTRC, PEX10, CFD, ELANE, ACER1, PINK1,
WRAP73, TPRG1L, MIR3940, KHSRP, SLC25A41, GTF2F1, LOC390877, SH2D3A, PTBP1, PDPN, CAMTA1, LOC100130856, CDKN2B-AS1, MTHFR, PLA2G2A, POLR2E, PSPN, ARHGAP45, ALKBH7, ABCA7, FBXO2, NPPA, NPPA-AS1, ACOT7, NCLN,
WDR18, TMIGD2, FSD1, CLPP, SPEN-AS1, KDM4B, DISP3, CAPS, RNU5E-1, STAP2, MIR551A, SHD, ABHD17A, TSPAN4, CCDC186, MIR2110, TDRD1, SPEN, POLR2L, SIRT6, CSNK1G2-AS1, TLE5, FUT5, CELA2B, TOLLIP,
TOLLIP-DT, PRTN3, MIR4745, RUNX3, FBXO44, CHID1, LOC100131262, TMEM240, AZU1, MIR3187, PLPPR3, SMIM24, CELA2A, TRIP10, C1orf167, MMEL1, PRXL2B, ACSBG2, MUC5B, CASZ1, CASP9, CLSTN1, GPR108, VWA2, CDKN2A,
MUC6, NPPB, ARHGEF19, TNFSF9, CDKN2B, H6PD, DDOST, TMEM51-AS1, DDI2, ANKRD24, SSU72, ADAT3, S1PR4, ATAD3B, ATAD3A, SCAMP4, MIR4689, CELF5, FBXO6, AP2A2, MAD2L2, MPND, REXO1, PLOD1, LOC100288123,
NDUFA11, LOC100506422, GNG7, PALM, SAFB2, MIR1909, PLEKHM2, DRAXIN, SLC25A34, TMEM82, GNA11, MIR4425, SH3GL1, ADRB1, RNF126, CDKN2A-AS1, CD151, FUT6, VAV1, LOC100506504, ZBTB17, AJAP1, INTS11, PRSS57, FSTL3,
TTC28, PIK3CD, C3, AURKAIP1, EBI3, MISP, UQCRHL, PTPRS, TMEM259, CNN2, TINCR, TNFRSF8, AGTRAP, GRIN3B, LOC115110, TNFRSF14, FAAP20, ABHD8, AFAP1L2, FBLIM1, HES5, HES2, NR2F6, DNAJC16, LOC148413,
MRPL20, CCNL2, MRPL34, HCN2, ANKLE1, ONECUT3, USE1, OCEL1, DUS3L, CIROZ, SMTN, VMAC, ATAD3C, KCNAB2, TEKT2, BABAM1, FUT3, MXRA8, DRG1, HSPB7, SRARP, SAFB, PANK4, PLVAP, ATP8B3,
CHAF1A, MIR4746, UBXN6, NRTN, MORN1, XAB2, PCP2, PRR22, PET100, VWA1, PRKCZ, CATSPERD, INPP5J, ANKRD65, TMEM278, STXBP2, AADACL3, KLHL21, AGMAT, LOC100129534, DVL1, GNA15, FGF22, ACAP3, TAS1R3,
CPTP, CFAP74, PUSL1, EPHA2, YJU2, DDA1, GTPBP3, ANO8, MICOS13, HSD11B1L, RPL36, TUSC1, USHBP1, MFN2, ADPRS, CRACR2B, FNDC10, TAS1R1, LONP1, PLEKHG5, MUC2, ZBTB48, EIF4ENIF1, TMEM52, GRIK3,
MIR4252, ESPN, SCNN1D, CALML6, RPLP2, SNORA52, PNPLA2, B3GALT6, BSG, ZNRF4, RNU6-28P, POLRMT, PIDD1, CLCNKA, CDC34, GZMM, MIIP, GABRD, MYO9B, PHF13, LOC100506518, LOC171391, CD81, LOC100652925, SELENOM,
CEND1, SLC25A22, TNFSF14, DFFA, MIR34A, MIB2, CORT, GPR157, TSSC4, MIR4417, MIR3199-1, MIR3199-2, SUN2, UBE2J2, CHD5, CENPS-CORT, GTPBP1, CFAP107, RETN, THAP3, JOSD1, TOMM22, RERE, TTC28-AS1, CAMSAP3,
IGFBP5, LOC100129476, LIFR, RNF185, LIMK2, NFIC, PIK3IP1, PATZ1, MGC15705, LINC01521, NCDN, TRAPPC5, LOC645010, COL8A2, LOC727721, PITPNB, FCER2, CENPS, MIR3200, C1QTNF12, TNFRSF25, PIK3CD-AS1, NOL9, SPSB1, LINC01239,
CDK11A, SDF4, AADACL4, PLA2G3, DNAJC11, CTXN1, MAP2K7, SNAPC2, TUG1, DPP9-AS1, KIAA0319L, BST2, MVB12A, MIR1302-11, WASH5P, LINC01002, OR4F17, FAM138F, TIMM44, MIR31HG, DNAL4, SHC2, LINGO2, PLPP2, PRAMEF12,
SLC25A33, TMEM201, TFAP2E, MCEMP1, MIR3928, PEX14, MIR3650, VAMP3, LIFR-AS1, MMP23B, OSBP2, DHRS3, PER3, DUSP18, MMP23A, TRPM5, MORC2, UTS2, PRAMEF11, SPMAP2, GATD1, PRAMEF6, CD70, SNORA59A, PRAMEF7,
PRAMEF10, IFNA1, PRAMEF4, HDGFL2, IFNE, MIR31, ARHGEF18, PRAMEF22, SKI, PRAMEF2, VPS13D, IFNA8, PRAMEF1, SLC35E2A, PRAMEF26, MIR4632, TPGS1, CTNNBIP1, LRRC8E, NADK, NPTXR, PNPLA6, TNFRSF1B, CTSD, CHEK2,
DPP9, SAXO5, ZNF358, C2CD4C, CLEC4G, PLIN4, MYDGF, CBX6, GNB1, LOC649330, HNRNPCL1, MIR548F2, HAUS8, CDK11B, IFNA6, CIMAP1D, ZMYM4, DHPS, MIER2, ADGRE1, ELAVL1, IFNA2, IFNA13, KLHL9, CSMD2-AS1,
MAN2B1, TALDO1, FPGT-TNNI3K, TNNI3K, HMGB4, IRF7, CDHR5, MYO1F, SLC2A5, DMRTA1, MIR873, LOC400736, PRAMEF19, PRAMEF16, PRAMEF17, PRAMEF14, PRAMEF15, LOC391003, PRAMEF8, PRAMEF9, PRAMEF20, PRAMEF5, LOC100128573, SLC35E4, IFNA22P,
IFNA5, LHFPL7, MCOLN1, PHRF1, TSPAN32, GJB4, LYPLA2P2, ZNF492, FLJ22184, UHRF1, LRRC19, IFT74, TNPO2, LOC648044, FBXW9, TIPE1, CLEC4M, SIN3B, MADCAM1, TPTE, TNFRSF4, MAP7D1, WDR83OS, GJB5, C19orf44,
WDR83, CD209, EGFLAM-AS2, MIR876, PLCH2, TRAPPC3, LSM10, MIR552, LRRC38, CHERP, MIR4747, F2RL3, NWD1, IFITM10, TNFRSF18, SLC35E2B, MTAP, FAM131C, LOC100506022, SMIM7, TMEM221, ENO1-AS1, ENO1, SLC35E1, EGFLAM,
MED26, IFNA17, SCT, LZIC, IFNA14, MORC2-AS1, RFXANK, PEX11G, PRAM1, LOC374890, DEAF1, EPS8L2, LOC100505887, DAP, SNORD41, PLAA, SLC45A1, TCN2, MIR4255, ZNF414, IFNA7, IFNA10, IFNA16, FAM99A, ADGRE4P,
KRTAP5-5, GRK3, SUGP2, MIR210, LOC143666, MIR210HG, BORCS8, ZNF99, ARMC6, SLC2A7, EVI5L, MIR7-3, MIR7-3HG, TMEM80, TICAM1, MUC16, SEC14L6, NEGR1, HACD4, FEM1A, TMEM38A, COLGALT1, SLC25A42, PGD, LOC100287934,
LOC100132287, OR4F29, FAM87B, WASH7P, LOC100288069, MTND2P28, LOC100133331, LOC729737, OR4F16, OR4F5, DDX11L1, MIR1302-2, LOC100653296, FAM138A, IFNA4, SEC14L4, CLEC4GP1, SFPQ, NMNAT1, C11orf21, SAMD11, TNFRSF9, RASSF7, ARRDC5, BORCS8-MEF2B,
PTDSS2, NR2C2AP, UNC13A, PES1, ERICH3, LOC100128531, OSCP1, KIAA1671, NXNL1, RRP1B, KRTAP5-4, PRAMEF25, NCAN, LITATS1, ZC3H12A, IFNA21, DRD4, PARK7, RNH1, THRAP3, STK40, EVA1B, MNMIP1, HNRNPM, EGFLAM-AS4,
CAAP1, LRRIQ3, TRIR, GJB3, NIBAN3, PGLS, MIR640, SLC27A1, SCGB1C1, LOC653486, RIC8A, CIMAP1A, LOC100134822, LINC01001, BET1L, PSMB2, PLIN5, C1orf216, LRG1, SUGP1, UBE4B, IFNB1, GATAD2A, CA6, LOC653160,
HRAS, OXCT1, RIMOC1, LINC00115, AGO1, ADAMTS10, MIR5697, ANO9, GOLGA2P9, KIF1B, GJA4, TMEM161A, DLGAP3, SIGIRR, NOC2L, CLSPN, SDC4P, MOB3B, TMEM35B, NEGR1-IT1, TSSK6, CALR3, PDE4A, SEMA6B, CDC37,
MIR1181, SEC14L3, ASCL2, TYK2, SLC44A2, IFNW1, TTLL10, ZNF728, ERRFI1, ICAM4, ZMYM1, ICAM5, RAB3A, MTMR3, C6, PLCXD3, MEF2B, TEK, ZNF317, EQTN, LINC01128, FPGT, KRTAP5-6, HSCB, FBXO4,
KRTAP5-2, KRTAP5-3, HSF2BP, RTBDN, GAL3ST1, PLIN3, H19, MIR675, MRPL23-AS1, SYCE2, RBP7, CPAMD8, LMNTD2, LOC692247, HNRNPCL2, MAU2, AGPAT3, LSP1, AP1M2, ZNF730, LINC01242, MIR4298, MRPS15, CSF3R, ILF3-DT,
CCDC157, KIAA1656, KLHL17, SYT8, GET3, TNNI2, PLEKHN1, FLJ25758, MIR5695, KEAP1, PIN1, NDUFA13, MPV17L2, YJEFN3, CILP2, SH3GL2, PDXK, LOC100130417, SF3A1, S1PR5, SIRT3, ZMYM6, CCL25, TBC1D10A, LRRC56,
SLC5A5, CDKN2D, LINC00308, KRI1, PDE4C, IFI30, KLF1, PIK3R2, TM6SF2, RPL18A, SNORA68, OR2Z1, REXO6P, CLDN14, RRP1, CSTB, LHX8, FARSA, GCDH, MRPL23, AGO3, RNASEH2A, DNASE2, FAM99B, LOC100505570,
YIPF1, ODAD3, FBXL12, PRKCSH, HORMAD2, PRDX2, CD320, MAST1, CNN1, ECSIT, MBD3L2, MBD3L3, MBD3L4, MBD3L5, LOC729458, DNM2, AGO4, OR7G3, NDC1, HAPLN4, ELOF1, PBX4, KRTAP13-1, MIR1273D, ASF1B,
NDUFA7, RPS28, INSR, LOC100507373, PRKACA, BEST2, NCAM2, CRYZ, PKP3, SEC14L2, MAP1S, MIR4748, RNF215, ROPN1L, UBL5, ANKRD33B, LPAR2, ZNF98, CALR, CCDC117, TYW3, GMIP, MTFP1, ATG4D, CARM1,
SNIP1, SMIM12, MIR1238, MIR5684, JUNB, LOC646513, IL27RA, ZGLP1, ICAM3, CASTOR1, CRYBB3, ZNF91, ZNF561-AS1, ZNF561, GLIS1, ILF3, HOOK2, ICAM1, TRAPPC10, B4GALNT4, OSM, LOC284837, ZNF429, XBP1, RGL3,
DNALI1, RDH8, CERS4, GNL2, EPS15L1, OR7G2, DCAF15, MAST3, TNNT3, OLFM2, OR7G1, MN1, ELAVL3, ZNF653, PSMD13, C19orf38, SFI1, ADGRL1, OR1M1, GADD45GIP1, ZNF729, DAND5, JAK3, RAD23A, FOCAD,
LOC339622, MARCHF2, RSPO1, KRTAP19-6, KRTAP19-7, KRTAP6-3, KRTAP22-2, KANK3, CSNK1A1P1, KRTAP22-1, KRTAP6-2, KRTAP6-1, LOC729966, SAMD1, C19orf67, MIR638, QTRT1, ASCC2, FBN3, RAB3D, PPAN-P2RY11, P2RY11, ANO5, KRTAP15-1, RAB11B,
EIF3G, ATP13A1, TSPAN16, KRTAP19-2, KRTAP19-3, KRTAP19-1, KRTAP19-4, TIMM29, YIPF2, KRTAP13-4, KRTAP13-3, EPOR, SWSAP1, PLPPR2, ACTL9, TMEM205, CCDC159, CRYBB2, PALM3, CHAF1B, AIRIM, RFX1, CDCA8, TTLL10-AS1, MROH7,
MROH7-TTC4, ZNF562, ZNF812P, PPAN, SNORD105, SNORD105B, MIR5581, MEAF6, RLN3, RAVER1, ZNF493, NFIX, GRIK1-AS1, ZNF257, LIF, FDX2, GRIK1, SMARCA4, HYI, SSBP3, IQCN, ZRANB2-DT, RXFP3, TRMT1, BASP1-AS1,
MED8, ZNF557, MRGPRG, MBD3L1, ZNF676, MIR4999, RAB11B-AS1, SZT2, COL11A1, LOC145845, CMBL, HOMER3, MYO18B, HPS4, DDX49, LINC00313, LINC00664, HS2ST1, ZNF558, TMED1, MIR199A1, CC2D1A, MRGPRG-AS1, KRTAP20-4, KRTAP20-1,
FCHO1, PERM1, DIO1, KRTAP20-3, KRTAP20-2, KRTAP19-5, LOC284600, COL5A3, HLCS, MIR4327, KRTAP13-2, FAM41C, KRTAP21-3, TFIP11, LOC100507599, LOC113230, IGF2, LYL1, LOC100505555, PTGER4, CNTLN, MIR5584, PRKAA1, CLCNKB, SRSF11,
LRRC40, ZNF43, INSL3, B3GNT3, DNMT1, TTC33, ACP5, NLRP6, GATD3, PRLR, KCNQ1, ASPHD2, SRRD, S1PR2, ISG15, MRPL4, ZNF622, BRD4, PWP2, ZNF738, GRIK1-AS2, PODNL1, ZNF714, ANGPTL4, LINC00320,
KCNN1, MIR429, MIR200A, MIR200B, ZNF430, ARRDC2, KRTAP10-9, MIR3188, JUND, C3P1, ZNF559-ZNF177, ZNF177, ZNF266, MIR483, SGSM1, MYOD1, KRTAP10-10, IGF2-AS, FAM151A, ZNF791, SLC24A2, MIR4473, MIR5589, BRME1, PRPF38A,
MORC3, ZNF559, RPL37, SNORD72, KRTAP21-2, KRTAP21-1, MARCHF6, DSCAM-AS1, LINC00307, CLDN8, OR7D2, SLC6A9, ADGRL4, LOC100506548, HES4, MIR186, ZRANB2, IFT25, CCDC124, PHLDA2, ZNF846, LOC100507657, ACOT11, NACC1, ORC1,
MIR491, SLC1A7, LOC641367, SHFL, ANGPTL6, PGGHG, ANKRD13C, SSBP3-AS1, RPS6, RNF220, ZNF490, IL12RB1, TIAM1, KRTAP10-1, MIR4322, KCNC1, SIM2, CLDN17, OSBPL5, CDC20, MPL, ELOVL1, TIE1, ZNF100, AGRN,
ZNF431, CRYZL1, C19orf53, PTGER1, TUT4, ZNF208, CABIN1, NANOS3, MIR4760, SLC67A1-AS, SLC67A1, ZNF724, CDKN1C, KCNQ1DN, IPO13, LDLR, SUSD2, TMEM125, ZNRF3, KRTAP10-8, IER2, MIR4686, KLF2, NAP1L4, ZSWIM4,
TH, ARTN, C1orf210, STX10, EPHA10, MANEAL, INS-IGF2, INS, MIR155, URB1, MAP1LC3BP1, LINC00515, MIR155HG, SELENOF, LINC01140, ST6GALNAC3, KRTAP10-3, POLR3K, ANGPTL8, DOCK6, SEMA5A, ZNF560, CCDC171, ERI3, KRTAP26-1,
NIPSNAP1, UPF1, KRTAP24-1, KRTAP25-1, LRRC7, TPST2, MYT1L, AKAP8, AKAP8L, WIZ, MIR1470, LRRC42, TRABD2B, MTF1, CC2D1B, KRTAP23-1, KRTAP27-1, KRTAP10-2, LOC100652894, MRPL39, EPHX3, GSTTP2, SERGEF, YRDC, LOC100130744,
RPSA2, POFUT2, CRTC1, MIR181D, MIR181C, MIR24-2, MIR27A, MIR23AHG, MIR23A, KANK2, ACER2, RASAL3, CRLF1, FAF1, ZRANB2-AS1, RRAGA, TTC4, OR7E24, OR7D4, MLLT3, DOP1B, ZNF254, SNORA54, SNORA80A, UBA52,
MRAP, REX1BD, CHRNA10, ZNF699, FKBP8, MRPL37, ELL, RNU6-14P, YJU2B, MRI1, C9orf72, LINC00317, MIR639, KXD1, SCARNA8, UCA1, IPO5P1, INPP5B, APP, ZNF136, ZNF121, ZNF426, OR10H1, LINC01233, DNAJB1,
LSM4, KLHL26, KRTAP10-4, KRTAP10-5, HAUS6, DONSON, ART1, C1orf122, MIR4458HG, IFNK, COMP, DENND4C, KRTAP10-7, PTPRF, PKN1, FAM32A, KCNQ1OT1, AP1M1, ZNF625, SDF2L1, CCDC116, DMAP1, CERS1, GDF1, AK4,
ZNF708, URB1-DT, DSCAM, PLIN2, B4GALT2, CCDC24, LOC648570, COPE, KRTAP10-6, ZFYVE9, LOC340357, ADAMTS12, UQCR10, DPH2, ATP6V0B, CCT5, TP53I11, NF2, DAB1, IFITM3, IFITM1, IFITM2, ABCG1, IFITM5, NAV2,
ANKH, ZNF681, CARD6, KRTAP8-1, THOC5, CIMAP2, OTULINL, MIR4637, BASP1, TMEM59L, LOC100128508, OR10H5, NDUFB7, OTULIN, GIPC1, RAB8A, MIR548J, CBS
